microRNA set: deuterosome (GO:0098536)
Species: Mus musculus
Database: miEAA, GO Annotations indirect mature

microRNAs (27):
mmu-miR-466p-3p mmu-miR-5125 mmu-miR-5133 mmu-miR-466a-3p mmu-miR-466b-3p mmu-miR-1b-5p mmu-miR-466d-3p mmu-miR-5114 mmu-miR-34b-3p mmu-miR-466o-3p mmu-miR-5135 mmu-miR-466m-3p mmu-miR-466c-3p mmu-miR-3110-5p mmu-miR-297b-3p mmu-miR-3087-3p mmu-miR-3085-3p mmu-miR-129-2-3p mmu-miR-376c-3p mmu-miR-467g mmu-miR-3470b mmu-miR-3064-5p mmu-miR-28c mmu-miR-28b mmu-miR-3475-3p
mmu-miR-466e-3p mmu-miR-129-1-3p
